Set: eye cancer cell
Species: Homo sapiens
Database: Harmonizome dataset TISSUES Curated Tissue Protein Expression Evidence Scores
Description: A cell of a cancerous growth in any part of the eye. (BRENDA Tissue and Enzyme Source Ontology, BTO_0000579)
Set type: tissue
Association: protein-tissue associations by integrating evidence from manual literature curation
Measurement: association by literature curation

Genes (83):
- NR2E3 (nuclear receptor subfamily 2 group E member 3)
- MOAP1 (modulator of apoptosis 1)
- PTBP2 (polypyrimidine tract binding protein 2)
- VCPKMT (valosin containing protein lysine methyltransferase)
- UBE2Z (ubiquitin conjugating enzyme E2 Z)
- EGLN3 (egl-9 family hypoxia inducible factor 3)
- APH1A (aph-1A gamma-secretase subunit)
- PPP1R3B (protein phosphatase 1 regulatory subunit 3B)
- TMEM145 (transmembrane protein 145)
- ATP5F1A (ATP synthase F1 subunit alpha)
- SLC4A11 (solute carrier family 4 member 11)
- ANO2 (anoctamin 2)
- DDX1 (DEAD-box helicase 1)
- TRIM24 (tripartite motif containing 24)
- GALNT14 (polypeptide N-acetylgalactosaminyltransferase 14)
- YY1AP1 (YY1 associated protein 1)
- ZNF195 (zinc finger protein 195)
- DCLRE1B (DNA cross-link repair 1B)
- AHCTF1 (AT-hook containing transcription factor 1)
- CHD6 (chromodomain helicase DNA binding protein 6)
- MMD2 (monocyte to macrophage differentiation associated 2)
- DNAJB11 (DnaJ heat shock protein family (Hsp40) member B11)
- GEMIN7 (gem nuclear organelle associated protein 7)
- ABCC6 (ATP binding cassette subfamily C member 6)
- CUEDC2 (CUE domain containing 2)
- RELT (RELT TNF receptor)
- CEP83 (centrosomal protein 83)
- TPD52L2 (TPD52 like 2)
- TRAF4 (TNF receptor associated factor 4)
- AFG1L (AFG1 like ATPase)
- PRDM2 (PR/SET domain 2)
- PTPRF (protein tyrosine phosphatase receptor type F)
- CWF19L1 (CWF19 like cell cycle control factor 1)
- CCDC28B (coiled-coil domain containing 28B)
- GPBP1 (GC-rich promoter binding protein 1)
- PACC1 (proton activated chloride channel 1)
- UNC119 (unc-119 lipid binding chaperone)
- NRL (neural retina leucine zipper)
- SCG3 (secretogranin III)
- CDK5RAP1 (CDK5RAP1 mitochondrial tRNA methylthiotransferase)
- XPO5 (exportin 5)
- ZNF124 (zinc finger protein 124)
- GSG1 (germ cell associated 1)
- NT5DC2 (5'-nucleotidase domain containing 2)
- ZCCHC17 (zinc finger CCHC-type containing 17)
- ANGPTL7 (angiopoietin like 7)
- METTL2B (methyltransferase 2B, tRNA N3-cytidine)
- CELF3 (CUGBP Elav-like family member 3)
- CCDC25 (coiled-coil domain containing 25)
- POC1A (POC1 centriolar protein A)
- AIPL1 (AIP like 1 HSP90 co-chaperone)
- CAMKV (CaM kinase like vesicle associated)
- CAMSAP3 (calmodulin regulated spectrin associated protein family member 3)
- CDHR1 (cadherin related family member 1)
- EPB41L5 (erythrocyte membrane protein band 4.1 like 5)
- SETX (senataxin)
- RBP3 (retinol binding protein 3)
- TYW5 (tRNA-yW synthesizing protein 5)
- HM13 (histocompatibility minor 13)
- PGAM5 (PGAM family member 5, mitochondrial serine/threonine protein phosphatase)
- PROM1 (prominin 1)
- PHAX (phosphorylated adaptor for RNA export)
- ZNF74 (zinc finger protein 74)
- KIF4A (kinesin family member 4A)
- UQCC6 (ubiquinol-cytochrome c reductase complex assembly factor 6)
- TBC1D24 (TBC1 domain family member 24)
- CEP85 (centrosomal protein 85)
- STRBP (spermatid perinuclear RNA binding protein)
- PIGQ (phosphatidylinositol glycan anchor biosynthesis class Q)
- RTBDN (retbindin)
- DCD (dermcidin)
- UBR7 (ubiquitin protein ligase E3 component n-recognin 7)
- CTPS2 (CTP synthase 2)
- SPC24 (SPC24 component of NDC80 kinetochore complex)
- RAX (retina and anterior neural fold homeobox)
- AACS (acetoacetyl-CoA synthetase)
- FABP12 (fatty acid binding protein 12)
- DXO (decapping exoribonuclease)
- CDKN3 (cyclin dependent kinase inhibitor 3)
- KHSRP (KH-type splicing regulatory protein)
- MAK (male germ cell associated kinase)
- PCLAF (PCNA clamp associated factor)
- CARD9 (caspase recruitment domain family member 9)
